Organism: Homo sapiens
Source: Gene Ontology annotations
Aspect: molecular function
Evidence codes: IEA electronic annotation

Genes annotated directly (1):
- TDG (thymine DNA glycosylase): enables, IEA

Further genes annotated to more specific terms (3):
- MBD4 (methyl-CpG binding domain 4, DNA glycosylase)
- MUTYH (mutY DNA glycosylase)
- PCNA (proliferating cell nuclear antigen)

GO term: mismatch base pair DNA N-glycosylase activity
Catalysis of the removal of single bases present in mismatches by the cleavage the N-C1' glycosidic bond between the target damaged DNA base and the deoxyribose sugar. The reaction releases a free base and leaves an apurinic/apyrimidinic (AP) site.
Identifier: GO:0000700
Parent terms: is a DNA N-glycosylase activity
Child terms with annotated genes: purine-specific mismatch base pair DNA N-glycosylase activity (2); pyrimidine-specific mismatch base pair DNA N-glycosylase activity (2)
